Set: mesenchyme development (GO:0060485)
Species: Danio rerio
Database: FishEnrichr library GO Biological Process 2018
Set type: genes annotated to a Gene Ontology biological process

Genes (26):
acvr1l, aldh1a2, arrb1, bcl9l, bmp4, cemip2, dkk1b, dlc, dld, fbxl18, fgf8a, gadd45aa, hand2, kmt2a, meox1, notch3, pbx4, pcdh10b, sox9b, spaw, tal1, tbx5a, tdgf1, tgfb2, tle3a,
vsx1
